Grhl2 (grainyhead like transcription factor 2)
Mus musculus, TransmiR v3, literature

Repressed microRNAs (1):
- mmu-mir-122: PMID 25406394
